# MP_ABNORMAL_BRONCHIAL_PROVOCATION

Organism: Mus musculus
Source: MSigDB 2026.2.Mm, Mammalian Phenotype Ontology

anomaly in the results of measures of responsiveness to allergens, pharmacological solutions, or control solutions

Members (51):
Hc, Ltb4r1, Lamp3, Il5, Riox2, Serpinb3a, Il4ra, Sstr4, Il10, Trpa1, Myd88, Il17rb, P2ry14, Ticam1, Ccr2, Zfp35, Adora3, Tlr4, Stat6, Icam2, Tbx21, Spred1, Ifng, Fas, Tlr2,
C3ar1, Cxcr2, Il4, Ngfr, Aqp5, Exph5, Il33, Runx3, Ptger2, Tslp, Tacr1, Card11, Grk5, Calca, Il13ra1, Cox4i2, Gstcd, Tnfrsf1a, Ccr1, Lpar2, Itga9, Kit, Stard7, Prkcq, Ccr3,
Tnfaip6

Exact source: MP:0002330
